# SFT2D1

Organism: Homo sapiens
Source: miEAA, miRTarBase mature

microRNAs (3):
- hsa-let-7g-5p
- hsa-miR-15b-5p
- hsa-miR-425-5p
